Organism: Homo sapiens
Source: Enrichr library Rare Diseases GeneRIF ARCHS4 Predictions
Set type: genes associated with a disease
Resource: https://www.ncbi.nlm.nih.gov/gene/about-generif

Genes (200):
DACH1, LOXL2, ZNF704, SNX25, SEMA5A, TG, ARHGEF12, AC006116.14, INTU, RP11-606M12.1, ALPK2, CREB3L1, MAGEB3, XPR1, MAMLD1, ANKRD13C, ZNF615, SKA2, SEPTIN11, KCNV1, CRYBG3, TLE1, CLCN5, CTNND1, ILDR2,
IYD, FN1, TCTN1, DMKN, DPY19L4, PTPRK, PXDN, KBTBD7, TRIM2, GJD4, CHRM2, RORB, CES5AP1, GSTO2, HYCC2, LAMC1, KIAA1549L, TEAD1, HSFX2, LRRFIP2, KIRREL1, INPP5J, ARID4B, GATA4, BMPR1A,
IQCK, CDON, SLC26A7, MAP3K15, SGMS2, EXT1, PPWD1, CPLANE1, AP002962.1, WTIP, MATR3, SOX9, DST, NID2, VSX2, SMAD5, SPIN1, AFAP1, NINL, ZFX, SMOC2, CALD1, HLTF, MPZL1, ZNF695,
TMEM106B, C16orf89, GALNT5, DSP, SBF2, FSTL1, SMARCA1, RYK, FBXO11, EXOC6B, ZNF462, WSB2, SRD5A1, BRWD1, LRIG3, RAI14, PLEKHH2, KCNE4, ZNF621, FERMT2, MEIS2, PHIP, PCDHA4, SERPINA5, IFT81,
TMEM26, TKTL1, RBMS2, COL9A3, LRRC17, NPM1P47, CLEC18B, ZDHHC8BP, ATP8B1, TSHR, SAMD4A, ARHGAP42, RIGI, DHX36, GNG12, TFAP2C, ATP5F1AP7, ALG10B, FRMD6, ATP2B4, CALU, TBX3, HEG1, BRD7P5, RNF215,
NCKAP1, ZNF2, RP11-113D6.10, VEGFC, STX12, LMO7, EFCAB7, CRIM1, ASAP1, KCNJ16, SYNE2, PLEKHA7, ADM2, CTPS2, UFSP2, SLC26A4, CTD-2182N23.1, RP5-862P8.2, GALNT18, INHA, HEMK2, VN1R51P, SMARCAD1, FAM120B, CKAP4,
SLC5A5, HS6ST3, ASB3, GATA5, PLOD2, RP11-93I21.2, LYSMD1, TANC2, MYOCD, ADGRA3, GPX3, STRN3, FKBP14, YAP1, TOMM70, BICD2, PALLD, RNF2, FGF5, PTPN14, SH3BP4, SPG7, P3H2, NEUROD4, FRK,
ODF2L, ARSJ, ACVR2B, ITGB1, DIO1, DGKI, NRK, GLI3, CCDC122, PTPN13, TPO, PBX1, MYOF, OR6R2P, TMTC3, ZFAND5, ARHGAP5, EAF1, RP11-804H8.5, RP11-844P9.2, PAX8, LRP6, BCLAF1, PARVA, AMHR2

Gene set: WAGR syndrome
